Factor: MAX (MYC associated transcriptional regulator X) (part 4 of 10)
Species: Homo sapiens
Database: GTRD 20.06
Method: at least one ChIP-seq meta-cluster of the factor in the promoter, -1000 to +100 bp from the transcription start site

Bound genes, continued:
HFM1, SCNN1B, ENSG00000262539, PAK2, JKAMP, HMOX2, LRRC27, GNS, MRPS35, AL133330.1, BRI3BP, GPC2, GINS1, BNIP1, LRRC4B, MED30, RCC2, TRIM35, AC012564.1, LINC00491, TRIM67, AL162591.2, EPRS1, KRT18, ENSG00000242267,
KDM2A, HOXD8, CLTRN, THAP1, USF1, ENSG00000271536, ZNF646, BSN, TLN1, SRP19, ENSG00000236939, ANKRD27, AL807752.5, ENSG00000280158, DIAPH3, FAM133A, AL109976.1, MILR1, NIPA2, RPS6KC1, NFE2L1-DT, NRAD1, PPP1R11, SLC22A31, MIR4536-1,
FLVCR1-DT, LINC01574, DERL3, KTN1-AS1, AC103740.2, ZNF43, C1D, ENSG00000228624, PYCR1, ENSG00000236333, ENSG00000258033, UBE2Q2, IGHV1-67, YRDC, ENSG00000227068, LHX9, RNF38, ENSG00000237655, CD276, KLK6, LOC105369306, MSRB1, ENSG00000263682, ENSG00000232874, FAM199X,
CENPBD1P, ZNF578, URM1, H2AC13, MFAP5, TRIM17, RALGPS2, AC022034.4, MIR3154, DCAF12L1, ENSG00000281311, LRRN4, NPY1R, SFT2D3, ENSG00000260910, DRC8, PDZD4, ATXN7L3B, ENSG00000261810, FNBP4, ZNF585B, TRIM3, LAD1, NOL12, GOLGB1,
ZFPM2, Z83851.2, LINC01603, NDUFB11, ENSG00000277986, MALL, ENSG00000280406, LOC100420066, GRSF1, TMF1, MEI1, AC125613.1, CCDC69, CCL28, ETS1, MIR4674, ENSG00000272865, NSUN2, ENSG00000213104, RERE, ENSG00000214145, KRT4, ENSG00000229498, ATG14, ENSG00000256721,
MIR4279, AC012485.1, CRTC1, AC008805.2, GSAP, CLP1, DNAJB6, LOC102723834, PYCARD, EGLN1, IPMK, ENSG00000196741, GLI3, PPP1R26-AS1, EPN2-AS1, ANKHD1-EIF4EBP3, TMPO-AS1, PUM1, MISFA, RBMXL1, ENSG00000258582, ENSG00000267519, ENSG00000270604, SLC22A13, ZNF470-DT,
C1QL3, RNU6-1102P, TAPBPL, PLXDC2, ZNG1F, SLC11A2, SLC35F3, EIF2B3, SH3BGRL, ITGAL, CDNF, DOCK9, TRAIP, ENSG00000276470, ZFYVE27, RN7SL145P, KRT8P52, ATP5IF1, CCDC28A, TUT4, ABCA6, LACTB2, LOC124901355, LOC105375747, KRT16,
DIPK1B, LINC01635, ENSG00000269755, PAX9, ALG12, SNRPF, AC037486.1, CLEC2B, C17orf58, PRMT6, ABCA1, ENSG00000271959, LENG1, RGS11, USP12, AZGP1P1, SYT2, HOXA11-AS, MIR1322, ANKRD26, RNF121, DENND2B, LINC02882, KCNH8, TNFRSF11B,
AC087289.2, AP005329.3, NBPF19, DERA, AC010280.1, SEMA5B, LINC01551, PAX8, ST8SIA1, TIAL1, SYNGR4, AC092803.1, CDIPTOSP, ARMC12, CLK3, MIR9-1, PLCG1-AS1, LINC01270, ENSG00000273734, REEP1, MYO9A, PPP1R3B, RNMT, ZSCAN16-AS1, ENSG00000250728,
IRX3, ENSG00000232504, CRLF2, MED20, TPD52L2, ENSG00000265293, AC244452.3, ENSG00000233139, BCCIP, UCK1, FERMT3, TBC1D15, HBE1, LINC01482, PRDM15, AL121890.3, ENSG00000253677, MYOF, H2AC17, PPP6R1, CPED1, ZNF280C, ZBTB18, SCCPDH, NUP62CL,
CCL18, RN7SL299P, CTTNBP2NL, ENSG00000225365, ENSG00000226036, ENSG00000283234, RN7SL736P, AC093503.2, ENSG00000279198, MYH15, UCP1, ACY1, HCG11, ENSG00000232722, NUDT16-DT, TMBIM4, H2AZ1, SSC5D, TMEM59L, MDH1B, HIST2H2AA4, ENSG00000264488, ENSG00000274915, BNC1, AL049569.1,
COPS8-DT, ENSG00000257488, CALB1, CALM3, NDUFV2, AC104187.1, AC138932.5, PTMS, FAM170B-AS1, GLRX3P1, ENSG00000279122, LOC100506271, BICD2, AC145423.3, AL663074.1, PGM5P2, LOC101928053, GGT1, B3GLCT, POMGNT2, OFD1, LSM11, CTDSP1, LRP1, STK4,
ENSG00000227817, C17orf114, LINC02193, HP, SGSH, RNA5SP132, SLC46A2, ENSG00000272562, MIR183, ENSG00000265946, MIR5091, NEK11, RPL24P2, MPHOSPH10P1, MRPS31, LILRB3, KF456478.1, AC015563.2, FCHO2, CD81, ZNF793, INKA2-AS1, KLHL6, NEK10, HNF4A-AS1,
CCDC183, SLC25A51, ENSG00000273537, UMLILO, BMP2K-DT, SFRP4, SSR2, RNU4ATAC10P, TMEM30A-DT, TARID, RPL37P6, ENSG00000224220, ALKBH5, TSC1, GUCY1B2, CDK5RAP2, MGMT, TMPRSS12, NDE1P2, TMEM242, AC106795.3, MSMO1, AC027801.3, TNFRSF10A-DT, SAP18,
COQ8B, STEEP1, ENSG00000258072, FNDC5, IGLV4-60, ENSG00000260000, SLC25A53, ACACA, COX6CP18, SMIM18, ZNF768, ENSG00000279620, SSUH2, ENSG00000269968, GRIA4, FLNB-AS1, ARF1, ZNF852, MIR4488, AP000769.2, RUSC1-AS1, SOX8, TDH, CD99P1, MS4A8,
ENSG00000258179, TMPRSS11F, LINC02210-CRHR1, DSE, MAP3K14, CST9, CMTM6, COL11A1, AL512408.1, ZNF284, CACNA2D3, EDEM1, ENSG00000250344, TRDD3, SWSAP1, PFKL, SHCBP1, SLC35B2, RAD51B, RAD21, USP20, UNC5C, PPP1R15A, MAN1A1, ANKRD7,
PLAC1, KIF14, ADRA2A, ITGA1, KIF26B-AS1, PMAIP1, RCAN1, ARHGEF3, SMG1, IFT43, ENSG00000281126, ENSG00000197182, ENSG00000241641, RASSF8, LINC01819, DPP6, CTSF, APOC1, SLAMF9, DISP3, SLC29A3, TCP10L, ENSG00000231569, ENSG00000280042, LARGE2,
NPTX2, ARL14EPL, NHS, LINC00624, CHD1, ENSG00000250645, ENSG00000273472, ENSG00000266673, TRPC6P7, BKGD, CCR4, ENSG00000253617, LOC124903931, ENSG00000279329, TRBV20OR9-2, ZNF207, SLC1A5, H2BC18, IGF1, AL132711.1, ENSG00000211674, ITPK1, SCGB3A2, DCAF16, CA3,
PPP2R3B, DLD, POLR2F, AL137071.1, RPSAP31, ABHD15, KIAA1671-AS1, IL17B, ENSG00000228510, ADGRL1-AS1, AC018761.1, FCHO1, MIR4437, RN7SKP168, ENPP7P14, AC004771.3, FMNL1, PARG, ENSG00000176933, ATP6V0A1, AC005845.1, GNL1, RAB3A, MRPL48, ENOPH1,
FOXN4, DYNC1H1, ANGPTL2, CACNA1H, MIR4439, AC009163.1, AL160408.3, COMMD1, GOSR2, AC104758.4, ENSG00000248050, UQCR10, HCP5, CHDH, ZFP37, IMMP2L, DPY19L2P2, TMA7, MIER2, OPLAH, FUZ, CUL4B, RNASEH1, SDAD1P1, ZNF16,
PPP2R2B-IT1, ENSG00000253564, LIPT1, CPNE2, SLC17A7, PAGR1, PTGER3, ENSG00000253819, RN7SKP141, AC010198.1, AC136475.8, ENSG00000260285, SLC26A11, ENSG00000203709, CAPZA2, AL136307.1, HLCS-AS1, KCNA6, LOC124906712, BRWD3, MOGAT1, SAMD5, PIGA, DCAF10, DALRD3,
LINC00881, SMARCD2, COXFA4L2, GNA15-DT, RBL2, ENSG00000268849, ENSG00000232044, CNOT9, RUFY2, LRRC36, AJM1, AP001267.4, MAP1A, ENSG00000280277, AMER3, AL451048.1, KLF2P4, NFYB, TRPM4, AC103952.1, EMC9, GALNT5, DDIT4, SAMD4B, WDR47,
TARBP2, RGP1, PIP5K1B, SNORD96A, SURF4, NOP10, TBC1D10B, GRM7, SCARB1, GMEB2, RAP2A, ANKRD46, DHH, CCDC181, KDM7A-DT, CDH7, RNVU1-24, ENSG00000205018, AC129510.2, ENSG00000234041, GNAL, CTU2, AC087190.1, ENSG00000272172, FBN2,
JPH1, ENSG00000214559, SACK1E, HOOK1, TTBK2, LINC00327, MIR219A1, NR1D2, NGEF, MCM2, MCM8, KPNA1, EIF3E, DDX5, LOC101927687, ENSG00000238048, TMEM51-AS2, PCNX2, ENSG00000235665, RHAG, TNFSF13, CFAP73, MKX, DHRS4-AS1, ENSG00000256128,
XKR4-AS1, PSME3, ESYT1, ENSG00000261420, BASP1-AS1, SMIM1, B3GALT4, ASH2L, ARID3C, PRSS16, AL161785.3, RRM2, SNRNP25, PIWIL2, LETM1, ENSG00000242337, ELN-AS1, BARHL1, ENSG00000278863, HES1, MIR933, MTG1, KLHL35, AC115618.1, TGFB1,
EXOC4, AL138966.2, SAMD13, ITGB3, NUP58, SNHG31, AL354733.2, MTDH, BIRC6, ENSG00000248278, ENSG00000227702, AARS1, LOC124904631, AP001330.4, SLC17A8, LMNA, PTPRZ1, KRT8P20, ENSG00000279925, WASF1, SYT1, TMEM233, VPS33A, AC090922.1, AL450468.2,
SAMSN1-AS1, NDUFB7, CUZD1, ENSG00000235042, LINC00173, VPS37D, PPP4R2, SET, FAM117B, RNU6-1018P, AC138123.1, FP565171.1, MIR6813, PITPNM2, MIR6846, TAB2, PDGFRL, RNU6-681P, NELFB, GPR141, HMGB1, LINC02958, GTF2IRD2B, AC027287.2, SNX30-DT,
POLA1, SERF1AP1, CLXN, PLGLB2, TSPAN11, SF3A1, ENSG00000272476, RNU7-134P, USP36, KDR, VWCE, INF2, ZNF391, MIR620, WDR24, PPFIBP1, LAYN, IL5RA, FMC1, ENSG00000186301, SNORA50D, NUDT3, AC133961.1, FAM162B, ABHD1,
SFMBT1, RNASE6, FAM86LP, CHRM4, PPP1R14D, BTNL3, BPNT1, RN7SKP190, AKIP1, ENSG00000261831, MBL1P, ENSG00000275948, TPX2, NDST2, EHD4, TRIM24, ENSG00000246100, TULP2, RAB3IP-DT, NPAT, ETV3, INPP5K, FRAT2, PEG10, TMEM265,
PER1, B4GALT2, ENSG00000267370, ZDHHC6, ATF6B, PLEKHF2, MRPL2, RPL32P27, DCST2, RP9P, MMADHC, FFAR1, AL049874.3, CASTOR3P, ENSG00000272195, TPM3P9, FGD3, AL136295.2, ENSG00000280354, ANKRD17-DT, SEMA3D, ENSG00000227959, AC019257.2, AC027031.2, ENSG00000268163,
AC026691.1, ENSG00000258623, PABPN1, EID2B, QRICH1, CILP, BRCA2, OTUD7B, CHL1, ENSG00000254591, C1orf116, DUBR, PCDHA10, RNA5SP150, DNASE1L1, REST, PELO-AS1, AC073343.2, CYYR1-AS1, CELSR3, ARL3, PKP4-AS1, TATDN3, RNF40, AC004771.4,
CEP68, VAMP4, PSMC3IP, AC018761.3, LRRFIP2, TTC28, JAKMIP2, MRPS18C, GAB1, ENSG00000236658, HMGA1, WNT9B, RNY4, GPM6A, SPATA20, AMN1, ZBED11, SMIM2-AS1, BAIAP2L1, NR1I2, FSTL5, CKAP4, LINC02015, ABHD3, PHKB,
DIP2C, NLRP2, BISPR, ZNF354A, AP003174.1, ENSG00000260735, TOP3A, ENSG00000258568, MORN3, EPHA10, ENSG00000278945, ENSG00000267340, AC103724.3, TCEAL7, PCDHGA10, HSPB8, SYCE2, ENSG00000258592, CHRNB2, CSTF1, ARID3A, ENSG00000250349, PTH1R, MMP11, CATSPER1,
OST4, CMC1, PRKCD, ENSG00000276058, ITIH2, KIF12, EEF1G, METTL26, AC079610.1, CWC27, ENSG00000272692, AGMO, ZNF362, AC007349.1, XIAP, PIANP, ALDH1L2, KIF15, RCVRN, AC138057.1, ENSG00000145979, TTLL5, ZNF77, DCTN6-DT, ENSG00000248019,
LINC02831, ENSG00000267335, ASIC1, ACAD8, FKTN, ENSG00000280230, AC064805.1, CCL8, TRABD-AS1, ENSG00000261832, CASP10, NXPE3, NCSTN, RNU5F-1, APH1B, ADGRA3, ENSG00000214189, ENSG00000234627, ENSG00000283580, ENSG00000256407, EREG, LIPE, SLAIN1, ARSD, AL392086.1,
WDR5B-DT, TMEM79, ATP5MF, GMCL1, ZNF592, ANXA7, BTBD10, ME2, OAS2, NAA50, TRIM37, HACD4, TARS3, OTUD6B, ECM1, SMAP2, DNAJC30, SERP1, PLD4, SAILR, CACUL1, BMP8A, AC026458.2, GTF2E2, RNF126,
EMP2, ENSG00000218574, FRG1BP, CARHSP1-DT, DMGDH, OSGIN1, DTX3L, ENSG00000225650, CENPP, AC084082.1, VPS37A, SLC1A6, ROCK1, B3GALNT2, MARCHF5, SH2D5, ENSG00000229766, STRADA, LCMT1-AS1, MIR7845, AP003396.3, SV2B, TGFBR1, ENSG00000233626, TSPAN8,
SNORA78, MTM1, CCDC144CP, SLC44A3-AS1, XAB2, ABHD12, CRYM, TPP2, RMND1, SFSWAP, UVRAG, LINC02285, LINC02735, ITGA7, LAS1L, MRPL36, MRPL39, ENSG00000103832, FAM86B2, Vault-3, FBXL4, ZNRF3-AS1, PRR15, ENDOD1, NPEPPS,
ZNF267, ENSG00000269153, ERFE, ITPKB, AP001046.1, HACD2, SLC30A6-DT, WDR48, CYLD, ELOB, DENND4B, DGKZ, C8orf76, LOC101929488, GRHL3, FZD1, PARP6, SLC25A31, STYK1, ENSG00000197536, PSORS1C1, AC105105.3, SMYD1, POU4F1, LINC02872,
MIR4293, AL031848.1, CEP295NL, MPEG1, AC008667.1, GIMAP1-GIMAP5, SNORD13, KIF5A, CA9, PLD1, PCDHGB6, MACF1, ST18, LINC02702, ENSG00000279689, VPS13B-DT, NPIPB2, ITPR1-DT, NPPA, SEC23A-AS1, SF3B4, ZNF154, TNFRSF10A, PEX5, OR56A7P,
AL117378.2, TRBV14, TRIM38, ADD2, SART3, GBX2-AS1, PPP1R1C, AC087521.1, ENSG00000234688, PTBP3, ENSG00000225398, LAGE3, OGFOD3, SPRY4, TLE2, AL360295.1, WNK2, PPP1R9B, ENSG00000249050, SACM1L, NPR2, SGSM1, MICAL1, LRSAM1, ENSG00000257839,
ENSG00000225712, ENSG00000232599, SCUBE1, RIMS1, CCDC144A, CIMAP1C, DHRS11, TNFSF10, KAT2A, RNA5SP77, CLPB, ENSG00000233672, ANKRD55, ENSG00000266959, ABCD1, DAGLA, MEPCE, SLC5A6, ENSG00000266905, NOC2LP1, AC015712.7, ENSG00000242242, ZNF56P, ENSG00000223725, MTFR1,
AC121761.2, NHERF2, ENSG00000188365, NRG3, RPS7, CH25H, MIR3684, LOC100420011, ZBED6, CBLN3, SNAPIN, NKAPL, ARFGEF3, ENSG00000246283, SP1, TSR1, HACL2, PCDHAC2, TIPE2, DHX33, TM4SF5, TNPO2, MIR3609, PRODH2, AC007993.2,
FAR2P3, FTSJ3, LOC100418723, AP003068.3, ENSG00000234620, HERC4, IL1RN, OR5BH1P, TTC36-AS1, RN7SL385P, RNVU1-14, SAPCD2, ENSG00000228737, AC073957.2, DLG1-AS1, ENSG00000266989, CCDC137, KRT3, RASSF7, AGR2, ZNF827, ENSG00000241621, C19orf47, LOC105379350, MIR575,
ENSG00000275198, TAPT1, VPS13A, AC008608.2, CDCA4P1, SNORA14B, AC021242.3, LOC100422399, ENSG00000256276, PPP1R8, ENSG00000228453, IER5, HNRNPM, RNVU1-4, SYNGR1, TXNDC11, MIR4673, RPS4XP15, ENSG00000269590, ARL15, YBX3, FLAD1, ENSG00000230647, KIF26B, LINC01827,
ENSG00000279581, ENSG00000196826, TRBV5-7, ENSG00000214106, LINC00957, HERC2P2, ZFAND2A, LOC105371062, APBB1, ANKRD42, PORCN, ENSG00000225774, AC144450.1, RN7SL536P, CSMD3, OTOAP1, AC025810.1, RN7SL147P, SAA2, DOK3, ADAM10, ENSG00000283618, FASTKD2, AMACR, MIR124-3,
ZBED1, APOLTP, TF, LINC01348, RGS12, LOC124900536, AC010761.5, PIF1, ZFYVE16, SLC25A40, MYRIP, KLHL28, TMEM101, ENSG00000267185, LINC01742, CCDC66, NFIX, LACC1, CDH4, CDK2AP2, OMA1, RNF13, AJ009632.2, CGB7, LINC02709,
HELZ2, PC, NOL6, CFAP65, WFIKKN1, SPATA12, PKHD1L1, SNAP23, AHCY, HSP90B1, CLCN3, HNRNPA0, RELL2, MRLN, SLC9A6, CDKL3, AC016773.1, GRM6, APPBP2, PATL1-DT, GNA12, FCGRT, SLC22A3, TBPL2, AC004257.1,
CCR1, SPINT2, SULT2B1, TEX38, KL, CHMP1A, ENSG00000233124, SNORD84, ENSG00000270549, CHRD, TFF3, RAB34, ATR, MESD, ENSG00000249330, VSIR, BNIP3L, SNORD38A, MKNK1, ENSG00000236834, IFFO1, MIR3153, ENSG00000231170, FOXJ2, RNU7-1,
GFRA1, ENSG00000253623, R3HDM2, CRIM1, ENSG00000260498, G0S2, RAET1K, STEAP4, AC092944.1, MCFD2, GIMAP8, MYL6B-AS1, LINC01229, ENO3, ENSG00000248222, ZNF503-AS2, ENSG00000255606, GCC2, AC007795.1, AC002511.1, ENSG00000260742, PGD, MKRN2, GPR39, ABHD8,
ARHGAP23, SIM2, AC007663.3, AC104777.2, CX3CL1, SMUG1-AS1, LINC01743, LAMA3, ENSG00000280287, PRSS36, CEP85L, ENSG00000267618, PRKCA, MIR4482, TSPAN16, GRIK3, MAP4K2, SRSF5, ADA2, ENSG00000275038, DIS3L, MTFP1, NELFCD, DTNBP1, ZNF425,
ESRG, ENSG00000234784, MACROD1, TRIM72, SHARPIN, LINGO1-AS2, ENSG00000280440, LY6G5C, FAM169A, LOC124900638, AC090696.1, ZFHX2, ENSG00000250407, LINC01513, ZYG11B, SNORD70B, LINC00668, ENSG00000249599, INTS14, CIAO2A, FAM237B, FGFR3P2, PPP2R2B, USP40, ALAD,
SP9, SELENOO, F11, KTI12, ELK4, LDLRAD2, LOC124905170, KIAA0586, GTF3C6, C10orf90, SHISA3, GSX2, MXI1, TMEM212, IFTAP, NKAIN1, AL136131.3, ENSG00000267261, ENSG00000259060, PWWP3A, AL139286.2, MKRN3, NOM1, TTC36, ZMYND15,
ZNF550, LINC02579, ECHS1, GK, ENSG00000204188, AC134349.1, PAXBP1, ACTG1P14, ENSG00000264070, PLAAT1, AC009779.5, RWDD2A, ENSG00000258666, MEIG1, ENSG00000253047, PURA, RASGRP2, VCAN, AP001437.1, AF240627.1, TSPAN18, ARL2BPP10, AC090360.1, IFRD1, C2-AS1,
LINC03235, TRAJ7, CCDC50, AC018866.1, B4GALT1-AS1, IFNL4, SH3GL3, ENSG00000218018, CRISP2, ENSG00000279593, SLC9A7, ADGRG2, NDST3, ZNF747-DT, SLC43A2, ENSG00000259738, MYH9-DT, RN7SL698P, AC012306.2, ENSG00000239828, LURAP1, TMEM254, SUCO, ZKSCAN2-DT, AC137834.2,
AC005840.2, VPS25, AC021231.1, ATP6AP1-DT, PRICKLE2-AS3, NLE1, ZSWIM9, SNORA38, ENSG00000267452, ZNF598, MAGIX, PBX1, NIPAL3, ENSG00000229435, FZD4-DT, GTPBP2, TMEM18-DT, POP4, SENP3, RPL34P21, ALG1L2, ADSL, SLC37A4, ENSG00000279539, ENSG00000272135,
IFIT1, FLT3LG, PDHA1P1, ENSG00000277981, AC018521.3, AL034374.1, ENSG00000205625, MPRIP, ENSG00000215156, ENSG00000064489, RPS4Y1, RAB3IP, TCF7, ATP2C1, TSPYL2, AC022400.4, TGFA, RAB4A, LRPAP1, ENSG00000260101, SLC26A8, LINC02259, LINC02875, MRPL54, ENSG00000229862,
RFPL2, CCDC74B, EMC7, CFD, DYRK3, PPARD, NAA10, ENSG00000228667, ENSG00000257355, MT-CO3, ENSG00000225386, CRACR2A, CXXC4, AC010327.5, Z98884.1, GNA14, PRRC2A, FEZF1, MAPK10, ENSG00000278180, ADAM9, STK24, ZNF687, YIPF6, CYFIP2,
CHRND, CSTB, GNPDA2, USP47, ASCL5, CGB2, ENSG00000230515, ENSG00000235944, COL9A2, SYDE1, ENSG00000258461, MRPS5, RBM24, ABCF3, CLIC5, LOC112268136, ENSG00000273004, LINC01029, C6orf47, ENSG00000262879, LDLRAD1, ATP1B1, PIGF, CFAP65-AS1, TMEM259,
ENSG00000283452, ENSG00000249333, NCOA4, MYG1, PPFIBP2, CRPPA, RNF128, FER, ENSG00000273009, ENSG00000265118, CBL, RANBP1, IL2, ENSG00000257808, EPSTI1, RSPH3, RETREG1-AS1, ZFHX3-AS1, APOBR, MIR3131, RPS16P6, RNA5SP531, UQCC3, MIR7976, TCN2,
ENSG00000234678, EFNB3, AC119396.1, CSF3, ENSG00000248227, ECEL1, SMNDC1, CRHR1, AC084125.3, RNF181, ENSG00000238045, ZCCHC12, SNX29P2, UBE2J1, MRPL18, LRRK1, PKHD1, PRKRA, CSMD2, AL596087.3, LSM4, ST14, MID2, ENSG00000253535, MRPL14,
LRRC63, IL9R, RAB27B, SPAG17, METTL14, HDHD2, FGF18, ENSG00000230952, MMADHC-DT, POC1A, IGLV3-16, AC020743.1, LOC101929305, TOMM22, CPAMD8, FAM86HP, ENSG00000254860, AL512288.1, CHFR, ENSG00000180867, GJC3, MT-ND5, GADD45G, ENSG00000269303, PPP1R3C,
ENSG00000229249, TAGLN3, FUT2, IL34, LOC105376805, ARL2BP, RN7SL417P, NCF4, RN7SKP14, REXO5, ENSG00000283208, LUC7L, ENSG00000231005, ENSG00000261437, SHISA6, EXOG, AJUBA, CCDC183-AS1, PEX19, AL513314.2, LOC100133225, ENSG00000235790, KIAA0319L, RFK, FO704657.1,
FAM193A, ENSG00000278861, SEMA4A, ENSG00000260782, REEP4, RANBP17, AC016738.1, PIN4, ENSG00000270754, ENSG00000230191, SNORD42A, SEMA4B, LINC03065, ACSF2, AC025048.1, ANKAR, HSPA7, TMEM250, UROD, EBAG9, UBA2, ENSG00000277496, ENSG00000214265, TP53RK, PSME3IP1,
NCAPD2, SEPHS1P6, RIMS4, ENSG00000276718, RABGEF1P2, INTS13, LCMT1, AGAP3, ZNF562, ZNF414, RN7SL688P, ADGRF4, OR7A5, RAD52, DISP1, ENSG00000263126, LOC101928525, NAA38, MRPS9, ENSG00000233038, TRAV18, Z82244.2, ATP2B4, CFAP161, PSENEN,
AP002770.1, LOC105373346, ACSL6, LIN28B-AS1, MIR6089, MED19, H2BC16P, RNA5SP351, ANKRD44, RNF125, AC091965.1, HIF1A, ZNF831, CATIP, ENSG00000263312, DDAH2, DENND10, MYOZ2, NUP54, NFATC2, TVP23C-CDRT4, ENSG00000267022, TMEM221, SPP1, ZC3H18,
SNORD1A, CDK20, SNORD46, MC4R, ENSG00000279550, HOPX, ENSG00000278928, CTBP2, TSTD3, STAT5B, MYO1B-AS1, RPL7P51, KLK8, ZNF148, ASB1, LOC107986208, RNU6-409P, ENSG00000226803, HMGXB4, NLRP12, LINC01950, ANKRD52, ENSG00000261332, PIAS3, AGPAT4,
ENSG00000260057, LINC02987, GEMIN7, MSANTD2-AS1, UFC1, AC005823.2, DNAL1, RN7SKP4, TRAV14DV4, ENSG00000255734, AC106028.2, TMEM203, CHMP3-AS1, TSNAXIP1, ENSG00000258384, C2orf48, PITPNB, RFC1, LOC105370460, FBXO32, WEE2-AS1, MICAL2, ENSG00000224505, RPL4P6, ENSG00000258690,
MTCH2, HOXC13-AS, PLCH2, AFTPH, CXXC5, HHEX, MFSD1, ENSG00000283023, ENSG00000276496, ENSG00000228512, RPL31, MIR4798, ENSG00000279777, HM13-IT1, NUDT16, PTGS2, RABGAP1L-DT, GPR139, TRIB2, PTPN21, MIR200B, CCNG2, WHAMM, ENSG00000280295, LINC02154,
FDX1, TLR4, AP000894.4, ZNF512B, ENSG00000277324, SYNM, OSER1-DT, ENSG00000212961, RSPH10B2, CD300LB, GDAP1L1, ARHGEF2, ZNF614, RXRB, HIGD1B, AC113146.1, CCAR1, CELA3A, STARD9, ENSG00000231031, ENSG00000236437, IL32, BHLHE22-AS1, ENSG00000267552, H1-5,
HS3ST3A1, VN1R90P, LOC105376060, BLVRB, ISOC2, LYPLA1, ENSG00000259702, ANKDD1B, RBM11P1, PEX11A, KLF3, RILPL1, ELL3, ZNF318, ENSG00000249494, PPP1R10, LOC105377043, MRPL11, SLC2A8, ENSG00000217643, ENSG00000214077, ZNF684, MSX2, ZNF526, SNX24,
CYP17A1, TCF4, ZNF329, AC092332.1, HOXB-AS1, AKAP5, ENSG00000274922, LINC01831, DCAKD, PIGBOS1, ENSG00000267561, LRRC49, CDR2, EMG1, RPS21, SAXO4, ENTREP2, KIF16B, UBXN1, KLHL42, SNX8, BCAT1, PCDH7, ENSG00000154874, ASZ1,
WNT10A, ZNF304, MYT1L-AS1, AC080078.1, AC090589.2, NEO1, AKAP7, LRCH4, AC020905.1, ENSG00000271784, SLC35E4, LINC02868, MPZL1, AL135902.2, AC114803.1, LINC02991, KREMEN2, AL359636.1, LDHAL6B, ENSG00000237170, S100P, SNU13, AC010335.1, AC097713.1, PSPH,
SLC38A3, AL136131.2, AC093249.2, LOC283683, FAR2-AS1, RNY4P37, ENSG00000224669, LYPD3, GOLGA8R, DHCR24, ZC3H12C, PDE8B, CCDC134, LINC01823, AC087289.5, TBL1X, AC010719.1, COMMD3-BMI1, WDR73, ITGA6, CDH12, TOX-DT, ENSG00000255326, AL139246.5, EPB41L3,
MIR4769, AP005482.2, GABARAPL1, CNNM3, NUP153, TANAR, CAV1, LHFPL4, WDR70, ELMO1, DNMT3A, RNU1-5P, SLC5A10, IGSF9, EGFLAM-AS5, CDC7, PCDHGA2, RNU6-1216P, MAP7D3, MIR3193, PTPN23-DT, THAP11, CHIC2, TAMM41, ZNF34,
DCAF4L2, PGR, GAS5, RNA5SP379, UCHL1, AC100778.1, FUT8, SLC24A3, RNU4ATAC16P, ENSG00000122043, PTPA, IKBKGP1, IL17RB, TNK2, PYGL, SIGLECL1, SLC9A3P2, ADAD2-AS1, LRP8, ECT2, SGK2, ENSG00000279397, AP003392.4, BUD13, POU5F1,
COPZ1, H2AC12, EFHD2, AC024651.2, MAGI1-IT1, AC062015.1, FAM217B, ENSG00000230091, GJD2-DT, ZNF232-AS1, APEH, GPX5, AL158832.1, AMPD3, ENSG00000258876, ENSG00000237004, EZHIP, SPG11, SELENOH, KLKB1, SLC25A23, ENSG00000241754, PRDX2, PRTFDC1, EML3,
SERPINA3, PUS7, AC092468.1, ENSG00000280122, EIF4E1B, AC074212.1, FAM163A, RNU6-308P, KANSL1, SLC35D2, AC092130.1, AC040914.1, MTMR9, SMAGP, BCL10, NEUROD6, CHRNA7, PPAN, TRIM61, SSBP3, AL691432.2, RAB33B-AS1, ZNF473, MGAT4A, C6orf120,
TSPAN2, AL020996.1, ENSG00000258457, CCDC174, ENSG00000226239, TET3, GCA, AL078612.1, GDPD1, ENSG00000272139, ENG, TSC22D3, ENSG00000264444, TAS1R1, FUBP1, PPP1R13B-DT, YAE1-DT, SERPINI1, AP000944.1, ENSG00000244561, RCHY1, CD99, ENSG00000215785, ENSG00000255128, BSPRY,
ENSG00000226435, KRT13, AC007787.1, ACTL6A, RNA5SP333, TRAF2, IRF9, BCRP2, ANTKMT, ATG4C, MIR338, RIBC2, LOXL4, FANCI, SC5D, HAUS4, FAM78B, TRAPPC13, MRPL2P1, AC021192.1, DUSP28, ALK, IGSF10, ANKRD60, LRRTM1,
PPM1D, GOSR1, CNGA4, SREK1, AFAP1L1, PLEKHD1, ENSG00000227946, ARL17A, ENSG00000262633, ST8SIA6, GPKOW, MIPEPP3, SLC44A2, NNT, KCTD17, GRIA3, RBAKDN, MAN1B1, LRRC74A, VPS35L, ZXDA, MECP2, PRAMENP, EXO5, CIMIP6,
ENTREP3, SPRED1, SLC44A3, ENSG00000230992, HMMR, CHMP3, DLX2, MIR451B, UCN2, ENSG00000265743, FEZF1-AS1, ARHGAP11A, CCNO-DT, XKR7, RP1, CCDC77, HEBP1, MIR211, PXDN, ARAF, DUX4L18, HOXB8, RNF114, CCDC177, MPPE1P2,
TNIP3, ENSG00000213204, ATP8B3, CLK4, GADD45B, FAM135A, AC005740.4, MRPL1, MRNIP-DT, JTB-DT, AL033528.2, CYP2B6, WDR17, PSMB7, ETV5, GASK1B, AC034206.1, SLC35A2, SNORD55, PLAC9P1, SLC13A2, RNVU1-21, BICD1-AS1, MRPS25, GRWD1,
PGM2L1, RASAL1, NOG, SUDS3, REXO1, DYNC1LI1, FOXD2-AS1, ENSG00000280254, SLC7A8, PLEKHA6, HSBP1, LIX1, OR6T1, SYAP1, SUCLA2-AS1, PREB, RN7SKP97, ENSG00000230585, EPHA6, SMBD1P, PLA2G4F, TMEM184B-AS1, SYNE3-AS1, ENSG00000256681, SKOR2,
GATA3-AS1, ZNF516-AS1, AC011773.1, SYNGR3, UCK2, HNRNPU, AC093520.1, SNORA74A, CCN4, AC074138.1, PTTG1, ENSG00000256030, RWDD3, SERPINH1, SYNPR-AS1, AL391069.3, AC022098.2, ZIC2, NUP160, GINS3, AP000893.2, RN7SL782P, SLC26A5, LINC02716, DHX40,
SLC4A5, CGRRF1, TACR2, TTLL3, AC087500.2, AL121672.3, IFIH1, ACCS, RBM15B, GDF11, SCAI, AL023693.1, ENSG00000262294, ENSG00000270598, ENSG00000200783, MYL6, TMOD2, MMP15, ZNF475, CNOT1, CHI3L2, SNORD12, AC103925.1, ZNF286A, AL031593.1,
AC004551.1, HLA-DQA1, TOMM70, ENSG00000235617, NIPSNAP2, FAM13B, AC026124.2, TGIF1, WDR31, FBXO30, CNTNAP4, HIST2H2AA3, GAPVD1, C2orf69P4, XIST, RPL35A, LINC02950, DSCAML1, STX5, BNIP3P20, DOK4, PLAA, RPL26, AC012456.2, AXDND1,
LTA, SLC2A4RG, ENSG00000283467, TNFRSF12A, PRKG1, ENSG00000267582, CRACDL, TM2D1, NDUFA3, HCN4, ENSG00000226419, COPRS, ENSG00000254518, AL133467.2, RNPC3, AC106789.1, GFI1, TICAM1, LINC02292, COX7C, CHCHD10, HNF4G, TMEM11-DT, AIMP1, ENSG00000254363,
TAB3, USP54, NSMCE1, CFAP298, AC018450.1, ZFAND4, LINC00620, AC145207.7, AL034428.1, TRCR1, ENSG00000256984, SYNJ2, LOC101928782, MALSU1, HLA-E, ENSG00000268790, ADRA1B, AL442638.1, ATM, ZNF525, TMED8, PNLIPRP2, ENSG00000232121, CKLF, ENSG00000280222,
ENSG00000235214, VEGFA, LRRCC1, CD27, ITPR3, RBPMS2, ARHGAP31, ENSG00000224157, RNA5S11, LINC00652, ENSG00000235338, MIR132, RAB44, SMYD5, SRGN, WDR91, TUBB, SPTLC3, ENSG00000231409, ENSG00000213026, RNU6-645P, MAD2L2, EBF3, H2BC6, LCT-AS1,
ENSG00000179082, IL17C, C14orf132, MAML3, AL645924.1, TMED6, NADK, CST6, NR0B1, ZNF18, ERF, GRIN2A, LOC124904880, SCLY, ENSG00000237797, SPRY2, POLR2J3-UPK3BL2, AC245427.1, AC027451.1, GSS, AC007728.3, NT5C, ENSG00000248347, SINHCAF, PRKX,
ZNF205, RAB5A, ENSG00000257878, SOCS7, AL157834.1, JUND, SHCBP1L, HECW2-AS1, MIR6860, DCP2, GTF3C4, SMC3, Z95114.4, ENSG00000276087, SORBS2-AS1, ABHD5, LDC1P, AL731577.1, ENSG00000255088, MARK1, SNORD115-35, GDA, KCNB1, AL137009.1, ZNF33A,
ENSG00000231441, TRBV6-1, RNY1P1, TMPRSS13, ENSG00000275468, AC026471.1, KCTD14, SOX14, RN7SL762P, BX284656.2, YPEL5, AC020743.3, CCR10, GJC1, ENSG00000248767, ENSG00000280069, ENSG00000242736, AC015911.2, LOC124901405, ZNF782, EZH2, HOGA1, TIRAP-AS1, ENSG00000279629, AOAH,
DHFR, OLIG1, FBXL14, ENSG00000271264, LONRF3, CAPG, AC026191.1, ENSG00000275395, SLC25A24, ENSG00000255093, LCMT2, SNHG1, AL138762.1, ENSG00000218048, LINC02757, MAB21L3, CCDC149, ZNF682, CROCC2, ENSG00000231544, ENSG00000283040, ARMC6, GPR78, SYCE1, GOLGA7,
SLEAR, WFDC2, ZNF664, LAMP5, PTPRG-AS1, ELP5, CDK1, ENSG00000255595, ADGRG7, ENSG00000226564, RPLP0P10, MALAT1, H2AZP5, H2BC8, DLG1, BBIP1, RAB33B, RN7SKP266, XKR6, SRSF12, VSIG10L, ZFYVE1, NUDT6, SELL, ENSG00000262481,
AC239799.1, RBM45, PPIH, ZNF667-AS1, NETO1, LINC02026, RNU6-793P, DPEP3, MGAT1, ENSG00000278971, RAB11FIP3, RPN1, NSDHL, KRT23, LMNTD1, AC092807.3, SLC17A5, UNC45A, DDX3Y, CNMD, PDZD8, AL121890.5, RPL36A-HNRNPH2, RNU6-354P, C3orf86P,
MIR4637, RNU6-564P, EVI2B, AC010325.2, CLTC, ENSG00000216966, ZNF582, TMBIM6, AC010761.6, FAM170B, GFI1B, HSPE1-MOB4, PDSS2, ENSG00000182814, STK16, ENSG00000256827, CDC42P1, OGT, MYL11, AL035425.2, ENSG00000242411, LRRC4C, PPM1F, NBN, UPF3A,
RNU6-339P, RXFP3, SPPL3, AC006460.1, TBC1D22A, PTGR2, PCSK6, ANKRD24, CLIC1, MIR1238, SOCS3, MIR3190, STRBP, LOC124904965, DNAJC27, ENSG00000230118, ARMCX1, ASF1B, FIBCD1, BDP1, ORAI1, HRH1, ENSG00000256725, AC092119.2, H2AZ2-DT,
SMARCD1, ING3, AL118556.1, ACTN1, KCNK9, MIR302CHG, RNU2-32P, CCHCR1, METTL2A, TEX2, LINC01775, RPRM, VAMP2, RNA5SP404, SRI, PXMP4, HYOU1, AC008735.1, MIR200CHG, S100A2, FAM76B, RPL23AP77, SLC38A4, RPL36AP21, ENSG00000233665,
AC027796.1, RNU1-38P, ENSG00000275673, ENSG00000273049, LOC105372143, ERBB3, ENSG00000232505, SPAG16, HBG2, PDXDC2P, SBF2, SLC39A8, ENSG00000235051, LINC02076, C3orf52, PEAK3, MIR4521, SLC4A8, ENSG00000255471, OSBP2, TMEM156, KIR3DX1, RNF19A, MIR4309, NPPA-AS1,
TMEM74, AC108751.4, CCN1, ENSG00000250432, CRYBG1, ENSG00000255730, SNTG1, ENSG00000248571, MIR5700, RAP1A, SLCO2A1, CHAD, SDF2, RN7SL282P, CAPS2, ENSG00000274259, MLH1, SOCS2, LINC03050, RGS3, CIT, AC005692.1, ENSG00000273341, KCNH4, VN1R108P,
IFT46, CHGB, MAGED2, BTG4, FLRT1, LINC01587, LINC01144, ALDH1B1, CHD9, TASOR, UBE2F, ZSCAN16, SLC16A9, ENSG00000222460, TMEM106C, AL353708.1, ENSG00000267676, AK3, SREBF2, ZSCAN25, H2BC7, CCNH, MIR223HG, ENSG00000255872, NONO,
CIITA, ENSG00000219487, AC090617.3, AC130343.2, ZNF548, PLK2, ENSG00000234567, CD200, C2CD4A, PPP2R5B, LINC00870, SPAST, AC012615.1, MRGPRG-AS1, FRMPD4, XYLB, ENSG00000237130, AC110058.1, CCDC106, TRBV12-3, RNU6-1306P, GTF2F2, AC068831.6, AL122023.1, UTF1,
HOXC5, UBR3, PROZ, NUP88, AARSD1, TNK1, TMEM161B-DT, ENSG00000235113, SMPDL3A, CAP1, AC005828.4, ALG5, SETDB1, CFAP107, NPAS2, AC011005.4, RPL7AP60, LOC102723566, TONSL, AC026726.1, MRPL55, ACAD9, EXOSC6, BEX3, KRT32,
ZPLD2P, YTHDF3, PTPN20, IFI44L, CHID1, ZNF532, WDR54, DPPA4, LOC102606466, CDH3-AS1, ENSG00000251604, AC012307.1, HSPD1, ENSG00000264772, MLH3, PEX2, SRPK1, BBS7-DT, ENSG00000245059, COMMD8, ALOXE3, WDR83, ENSG00000251015, HS1BP3-IT1, POLR1A,
ZZEF1, SYNPR, AGBL4, LRRC37A11P, ZMYM2, AC055716.3, AP003064.2, ENSG00000283627, ENSG00000254099, SPNS1, ENSG00000267773, ARL10, TRNP1, IPPK, LINC01234, ZNF8-DT, ENSG00000267506, CDK5RAP1, ZNF385D, SKA2, CYB5A, ITGB1-DT, LOC105371559, PCDH17, SNORD34,
GPR17, AL645465.1, LTO1, ENSG00000267952, LINC02569, ATP9B, COA7, CDC14B, ZBTB47, MT1JP, TMPRSS15, ITPRID1, ADGRG6, AC087752.3, ENSG00000283663, MIR371A, SOX1, BLTP3B-DT, NGF, CENPA, BCAS2, GGCT, ENSG00000260430, CCDC136, LINC02613,
DPY19L3, AL138831.1, AL662884.1, B3GNT5, ENSG00000274605, KANK3, ASB18, CLDN7, RPLP0P2, ENSG00000257820, H4C8, LINC02288, METAP1D, POU2AF1, MIR4646, ENSG00000277553, RNA5SP119, DPY19L2P4, CPT1A, ENSG00000230789, WWP1-AS1, RBBP8-AS1, ENSG00000242850, AL162595.2, RN7SL454P,
AC005703.2, HNRNPUL2, PRPF6, CCDC87, UBE2I, KRT14, ENSG00000255400, UBTD1, LINC02518, COMMD2, PLEKHA5, ZNF429, FLVCR2, ENSG00000283233, ACTG1P25, ABR, DOP1B, LINC00863, ABCA5, KBTBD7, LRIG2-DT, ACP7, FTCDNL1, GAREM1, LOC124905134,
ENSG00000278531, PYCR2, MIR668, ARL14EPP1, RN7SKP195, FAM47E-STBD1, LOC105375781, NFKBIE, CDK17, AL356019.1, AC007780.1, BSN-DT, MIR3661, LOC107985020, RPLP2, H4C5, CRY1, GREM1, TSPYL5, MEST, RNF145, AKAIN1, CDC42SE2, TRBV13, AC073263.1
